Organism: Bos taurus
Source: Gene Ontology annotations
Aspect: cellular component
Evidence codes: IBA biological aspect of ancestor; IEA electronic annotation; ISS sequence or structural similarity

Genes annotated directly (2):
- ACTG2 (actin gamma 2, smooth muscle): located in, ISS
- MYH7: is active in, IBA | located in, IEA; ISS

Genes annotated directly: is active in, IBA (7):
MYH1 MYH10 MYH2 MYH4 MYH8 MYH9 MYO18B

Further genes annotated to more specific terms (3):
MYH14, MYL12A, TRIM32

GO term: myosin filament
A supramolecular fiber containing myosin heavy chains, plus associated light chains and other proteins, in which the myosin heavy chains are arranged into a filament.
Identifier: GO:0032982
Parent terms: is a supramolecular fiber
Child terms with annotated genes: striated muscle myosin thick filament (1); myosin II filament (3)
